Relations of Homo sapiens BCOR in MSigDB transcription factor motif sets, through Pathway Commons

BCOR has its expression controlled by CDC5L; EBF2; ELF2; EN1; FOXF2; FOXJ1; FOXO4; GTF3A; IRF1; MAX; MAZ; MEIS1; MYC; PAX5; POU2F1; POU3F2; SMAD1; SP1; TFCP2; TFDP1; TLX2; TP53; ZIC1.